Disease: stomach carcinoma
Species: Danio rerio
Database: Alliance of Genome Resources disease annotations
Description: A stomach cancer that is located in the stomach.
Identifier: DOID:5517
Synonyms: cancer of the stomach; carcinoma of stomach; gastric carcinoma
Parent terms: is a stomach cancer; is a carcinoma
Child terms with annotated genes: gastric adenocarcinoma (63); gastric cardia carcinoma (1); gastric body carcinoma (4)
Evidence codes: IEA electronic annotation

Associated genes (54):
- mhc1zba (major histocompatibility complex class I ZBA): marker via orthology, IEA based on AZGP1 (Hsa)
- mhc1zea (major histocompatibility complex class I ZEA): marker via orthology, IEA based on AZGP1 (Hsa)
- mhc1zca (major histocompatibility complex class I ZCA): marker via orthology, IEA based on AZGP1 (Hsa)
- erbb4a (erb-b2 receptor tyrosine kinase 4a): marker via orthology, IEA based on ERBB4 (Hsa)
- cxcl8a (C-X-C motif chemokine ligand 8a): implicated via orthology, IEA based on CXCL8 (Hsa)
- atp6v1c1a (ATPase H+ transporting V1 subunit C1a): marker via orthology, IEA based on ATP6V1C1 (Hsa)
- mhc1uma (major histocompatibility complex class I UMA): marker via orthology, IEA based on AZGP1 (Hsa)
- si:ch73-383l1.1 (si:ch73-383l1.1): marker via orthology, IEA based on ERBB4 (Hsa)
- cxcl8b.1 (C-X-C motif chemokine ligand 8b, tandem duplicate 1): implicated via orthology, IEA based on CXCL8 (Hsa)
- bcor (BCL6 corepressor): implicated via orthology, IEA based on BCOR (Hsa)
- kmt2ca (lysine methyltransferase 2Ca): marker via orthology, IEA based on KMT2C (Hsa)
- kdm4c (lysine demethylase 4C): marker via orthology, IEA based on KDM4C (Hsa)
- mhc1zja (major histocompatibility complex class I ZJA): marker via orthology, IEA based on AZGP1 (Hsa)
- kdm5a (lysine demethylase 5A): marker via orthology, IEA based on KDM5A (Hsa)
- slc3a2a (solute carrier family 3 member 2a): marker via orthology, IEA based on SLC3A2 (Hsa)
- erbb2 (erb-b2 receptor tyrosine kinase 2): marker via orthology, IEA based on ERBB2 (Hsa)
- kmt2cb (lysine methyltransferase 2Cb): marker via orthology, IEA based on KMT2C (Hsa)
- kras (KRas proto-oncogene, GTPase): implicated via orthology, IEA based on KRAS (Hsa)
- cbx7b (chromobox 7b): marker via orthology, IEA based on CBX7 (Hsa)
- fgfr2 (fibroblast growth factor receptor 2): implicated via orthology, IEA based on FGFR2 (Hsa)
- letmd1 (LETM1 domain containing 1): marker via orthology, IEA based on LETMD1 (Hsa)
- erbb3a (erb-b2 receptor tyrosine kinase 3a): marker via orthology, IEA based on ERBB3 (Hsa)
- parp1 (poly (ADP-ribose) polymerase 1): implicated via orthology, IEA based on PARP1 (Hsa)
- cblb (Cbl proto-oncogene B, E3 ubiquitin protein ligase): marker via orthology, IEA based on CBLB (Hsa) | implicated via orthology, IEA based on CBLB (Hsa)
- spint1b (serine peptidase inhibitor, Kunitz type 1 b): marker via orthology, IEA based on SPINT1 (Hsa)
- mmp2 (matrix metallopeptidase 2): marker via orthology, IEA based on Mmp2 (Rno)
- tnfaip3 (tumor necrosis factor, alpha-induced protein 3): marker via orthology, IEA based on TNFAIP3 (Hsa)
- cbx7a (chromobox 7a): marker via orthology, IEA based on CBX7 (Hsa)
- erbb3b (erb-b2 receptor tyrosine kinase 3b): marker via orthology, IEA based on ERBB3 (Hsa)
- kdm4ab (lysine demethylase 4A b): marker via orthology, IEA based on KDM4A (Hsa)
- spint1a (serine peptidase inhibitor, Kunitz type 1 a): marker via orthology, IEA based on SPINT1 (Hsa)
- sparc (secreted protein, acidic, cysteine-rich (osteonectin)): marker via orthology, IEA based on Sparc (Rno)
- zgc:158423 (zgc:158423): marker via orthology, IEA based on SLC3A2 (Hsa)
- slc3a2b (solute carrier family 3 member 2b): marker via orthology, IEA based on SLC3A2 (Hsa)
- xpo1b (exportin 1 (CRM1 homolog, yeast) b): marker via orthology, IEA based on XPO1 (Hsa)
- bcl2l10 (BCL2 like 10): implicated via orthology, IEA based on BCL2L10 (Hsa)
- xpo1a (exportin 1 (CRM1 homolog, yeast) a): marker via orthology, IEA based on XPO1 (Hsa)
- cxcl8b.3 (C-X-C motif chemokine ligand 8b, tandem duplicate 3): implicated via orthology, IEA based on CXCL8 (Hsa)
- mre11a (MRE11 homolog A, double strand break repair nuclease): implicated via orthology, IEA based on MRE11 (Hsa)
- xrcc1 (X-ray repair complementing 1): implicated via orthology, IEA based on XRCC1 (Hsa)
- grb7 (growth factor receptor bound protein 7): marker via orthology, IEA based on GRB7 (Hsa)
- cdkn1a (cyclin dependent kinase inhibitor 1A): marker via orthology, IEA based on CDKN1A (Hsa)
- birc5a (baculoviral IAP repeat containing 5a): marker via orthology, IEA based on Birc5 (Rno)
- ccnd2b (cyclin D2, b): marker via orthology, IEA based on CCND2 (Hsa) | implicated via orthology, IEA based on CCND2 (Hsa)
- mhc1zfa (major histocompatibility complex class I ZFA): marker via orthology, IEA based on AZGP1 (Hsa)
- kdm4aa (lysine demethylase 4A a): marker via orthology, IEA based on KDM4A (Hsa)
- mhc1zda (major histocompatibility complex class I ZDA): marker via orthology, IEA based on AZGP1 (Hsa)
- mdc1 (mediator of DNA damage checkpoint 1): marker via orthology, IEA based on MDC1 (Hsa)
- erbb4b (erb-b2 receptor tyrosine kinase 4b): marker via orthology, IEA based on ERBB4 (Hsa)
- atp6v1c1b (ATPase H+ transporting V1 subunit C1b): marker via orthology, IEA based on ATP6V1C1 (Hsa)
- mhc1uba (major histocompatibility complex class I UBA): marker via orthology, IEA based on AZGP1 (Hsa)
- mmp9 (matrix metallopeptidase 9): marker via orthology, IEA based on Mmp9 (Rno)
- ccnd2a (cyclin D2, a): marker via orthology, IEA based on CCND2 (Hsa) | implicated via orthology, IEA based on CCND2 (Hsa)
- mutyh (mutY DNA glycosylase): implicated via orthology, IEA based on MUTYH (Hsa)

Further genes annotated to more specific terms (64):
- itgb3b (integrin subunit beta 3b)
- ptpn13 (protein tyrosine phosphatase non-receptor type 13)
- ptpra (protein tyrosine phosphatase receptor type A)
- itgb5 (integrin subunit beta 5)
- itgb1a (integrin subunit beta 1a)
- mapk14a (mitogen-activated protein kinase 14a)
- gpx4b (glutathione peroxidase 4b)
- itgb6 (integrin subunit beta 6)
- apc (APC regulator of WNT signaling pathway)
- stat6 (signal transducer and activator of transcription 6, interleukin-4 induced)
- slc7a5 (solute carrier family 7 member 5)
- kmt2d (lysine methyltransferase 2D)
- gpx1a (glutathione peroxidase 1a)
- si:busm1-194e12.8 (si:busm1-194e12.8)
- arid1ab (AT-rich interaction domain 1Ab)
- hnrnpa0l (heterogeneous nuclear ribonucleoprotein A0, like)
- apoc1 (apolipoprotein C1)
- mhc2daa (major histocompatibility complex class II DAA gene)
- gpx4a (glutathione peroxidase 4a)
- itgb1b.2 (integrin, beta 1b.2)
- gli1 (GLI family zinc finger 1)
- alx4a (ALX homeobox 4a)
- cd44a (CD44 molecule (IN blood group) a)
- stat1b (signal transducer and activator of transcription 1b)
- cdk12 (cyclin dependent kinase 12)
- rac1a (Rac family small GTPase 1a)
- il6 (interleukin 6 (interferon, beta 2))
- dnmt3ba (DNA methyltransferase 3 beta, duplicate a)
- map2k4a (mitogen-activated protein kinase kinase 4a)
- ptprz1a (protein tyrosine phosphatase receptor type Z1a)
- il1b (interleukin 1, beta)
- plce1 (phospholipase C, epsilon 1)
- gpx1b (glutathione peroxidase 1b)
- itgb1b.1 (integrin, beta 1b.1)
- irf1b (interferon regulatory factor 1b)
- mhc2dga (major histocompatibility complex class II DGA gene)
- alx4b (ALX homeobox 4b)
- hnrnpa0a (heterogeneous nuclear ribonucleoprotein A0a)
- itgb3a (integrin subunit beta 3a)
- map2k4b (mitogen-activated protein kinase kinase 4b)
- dnmt3bb.2 (DNA methyltransferase 3 beta, tandem duplicate b.2)
- cdh1 (cadherin 1, type 1, E-cadherin (epithelial))
- rac1b (Rac family small GTPase 1b)
- dnmt3bb.3 (DNA methyltransferase beta, tandem duplicate b.3)
- stat1a (signal transducer and activator of transcription 1a)
- stat5b (signal transducer and activator of transcription 5b)
- mapk14b (mitogen-activated protein kinase 14b)
- cd44b (CD44 molecule (IN blood group) b)
- rnaset2 (ribonuclease T2)
- si:dkey-30c15.12 (si:dkey-30c15.12)
- rtel1 (regulator of telomere elongation helicase 1)
- cat (catalase)
- hnrnpa0b (heterogeneous nuclear ribonucleoprotein A0b)
- arid1aa (AT-rich interaction domain 1Aa)
- ptprz1b (protein tyrosine phosphatase receptor type Z1b)
- pmepa1 (prostate transmembrane protein, androgen induced 1)
- dnmt3bb.1 (DNA methyltransferase 3 beta, tandem duplicate b.1)
- stat5a (signal transducer and activator of transcription 5a)
- ubr5 (ubiquitin protein ligase E3 component n-recognin 5)
- zgc:123107 (zgc:123107)
- tp53 (tumor protein p53)
- itgb1b (integrin subunit beta 1b)
- irf1a (interferon regulatory factor 1a)
- smo (smoothened, frizzled class receptor)
